ZNF227 (zinc finger protein 227)
Homo sapiens, ChEA3 tissue library, adipose

Content: genes co-expressed with the factor in samples of this tissue

Co-expressed genes (300):
MYNN, HELQ, ZNF197, INTS8, ZNF420, SLC35A5, ZNF569, ZNF45, RBAK, TOR1AIP1, NUP133, HCFC2, ZMYM1, ZBTB11, IFT74, SMARCAD1, DNAJC24, TSLIG2, GTPBP10, NKAPD1, TRAPPC11, FSAF1, SPAST, ZNF502, NAA50,
TRMT1L, ELP2, ZNF846, ZZZ3, DHX40, SLC30A9, FBXO28, PARN, KLHL28, IMPACT, VPS50, ZNF221, SKIC3, SNX14, ZNF461, ZNF146, REEP3, ZNF143, PMS1, APPBP2, CEP70, FBXO38, TRIM23, ACAP2, ZFP1,
LEMD3, FKTN, ZFP69, MIER3, KIAA1586, LTN1, RNMT, CEBPZ, TAF2, SLC25A12, WASHC4, ZNF223, SLC10A7, MIER1, USO1, KDM1B, ZNF222, ZNF852, PRKD3, BBS7, ABCB7, RMP64, FAM114A2, NAE1, NSMCE2,
CHM, SLF1, ZFP82, ZNF225, KLHL12, FANCM, NAA16, TARS3, ARMCX1, WDR19, PRRG1, MSANTD4, EFCAB7, TGS1, ZNF354C, ZNF260, CEP44, POT1, ZNF823, ZNF12, ZNF181, CMTR2, SCFD1, ARHGAP12, THUMPD2,
TRIQK, PMS2, ZNF776, TFAM, CHIC1, UTP15, ATE1, AP3B1, ZNF17, ZBTB41, ALKBH8, VEZT, BBS4, USP47, EXOC8, RPS6KC1, WDR47, IPMK, SOCS4, CDC27, ZSCAN20, EDEM3, VRK1, ZFP37, FIP1L1,
TBK1, SLC4A1AP, PTAR1, LMBRD2, ETAA1, SMAD5, ZNF230, CPD, MIB1, ADD3, ASB7, ZBTB6, ZNF780B, ANKRD13C, MED17, UBE4A, MTM1, ZNF616, ZNF184, ZNF530, CCNB1IP1, PRIMPOL, DCAF17, MBD4, JAK1,
ZNF770, PLRG1, TRMT11, NUCKS1, HAUS6, ZNF30, ALS2, ZNF24, ARB2A, ELMOD2, TTC21B, LIN9, DCAF6, BIVM, GALK2, NUDT12, ZBTB33, AASDH, PUM3, ATP11C, USP25, POLR2M, N4BP2, ITCH, CAND1,
EIF4B, ELP1, PHOSPHO2, STRN3, HBS1L, PIBF1, SLC35D2, MTREX, QNG1, CCDC47, FPGT, ZNF112, TOGARAM1, TPP2, GTF3C3, TCFL5, STYX, ZBTB1, SPICE1, G2E3, CPNE3, ABRAXAS1, RFC1, RAB3GAP2, RLIG1,
ZNF841, ZRANB3, ZNF501, TRIT1, CCDC25, KIDINS220, ZNF597, CBR4, RECQL, TMTC3, RB1CC1, ZNF18, ZNF615, ZBTB24, DCP2, AP1AR, CCNJ, RNF170, SLC25A32, SMU1, GOLGA5, STAM2, MATR3, ZNF614, RBM45,
KRR1, HEMK2, PHF20, ZMYM5, ZNF250, TATDN3, NSL1, RANBP6, LCA5, WDR5B, NUP160, ZNF189, ANKIB1, AKAP10, CUL5, SLC12A2, LZIC, ANGEL2, SOCS6, MOB1A, ARL5A, NUP54, ZDBF2, BLTP3B, TMEM67,
RAB8B, INTS2, CCNT1, DIS3, FASTKD2, LRIF1, UTP23, ATAD1, ZNF343, ZFR, MAP3K7, INTS14, TBC1D23, COIL, DNAJC16, ECPAS, NHEJ1, DPY19L4, ZNF613, SIKE1, ARMCX5, MTDH, TDP1, SMARCA5, THOC5,
USP38, RAB3GAP1, SNRNP48, USP45, SPATA7, ZNF623, EFR3A, POLR2B, TMEM184C, NPAT, TMEM87A, TBL1XR1, KLHL9, PIWIL4, FERRY3, IFT80, ANKRA2, IKZF2, TMEM181, ZNF572, IFT46, RBM34, FSD1L, PRPF40A, ZNF180
